Gene list: Mouse 83 Sst
Species: Mus musculus
Database: Enrichr library Allen Brain Atlas 10x scRNA 2021
Set type: marker genes of a cell type
Resource: https://portal.brain-map.org/

Up-regulated or higher (10):
- Pola1 (polymerase (DNA directed), alpha 1)
- Ugdh (UDP-glucose dehydrogenase)
- Greb1l (growth regulation by estrogen in breast cancer-like)
- Pgap1 (post-GPI attachment to proteins 1)
- Fchsd2 (FCH and double SH3 domains 2)
- Galnt7 (polypeptide N-acetylgalactosaminyltransferase 7)
- Aff2 (AF4/FMR2 family, member 2)
- C1d (C1D nuclear receptor co-repressor)
- Gnai2 (G protein subunit alpha i2)
- Pde1c (phosphodiesterase 1C)

Down-regulated or lower (22):
A830018L16Rik, Adcy2, Atrnl1, Brinp1, Clstn2, Csmd3, D430041D05Rik, Dab1, Fam81a, Gpm6b, Grid1, Kcnip4, Kcnq5, Klf9, Msra, Nell2, Prickle1, Rplp0, Rprml, Spock1, Sv2b, Vxn
